Relations of Homo sapiens CDX1 in MSigDB transcription factor motif sets, through Pathway Commons

CDX1 has its expression controlled by E2F1; EGR1; EGR2; EGR3; HNF1A; HNF4A; IRF1; LEF1 [PMID 15143193]; MAZ; NFE2L1; NR2F2; OR5I1; PAX4; PITX2; POU2F1; PPARA [PMID 19710929]; REPIN1; SOX9; SP1; SP3; TCF3; TCF4; VDR.